Relations of Homo sapiens TTC23 in MSigDB transcription factor motif sets, through Pathway Commons

TTC23 has its expression controlled by ELK1; SPI1.